Phenotype: decreased phospholipid:diacylglycerol acyltransferase activity
Species: Schizosaccharomyces pombe
Database: PomBase single-locus phenotype annotations
Description: A molecular function phenotype in which the observed rate of phospholipid:diacylglycerol acyltransferase activity is decreased.
Identifier: FYPO:0003962
Synonyms: decreased PDAT activity; reduced phospholipid:diacylglycerol acyltransferase activity
Parent terms: is a decreased catalytic activity; is a abnormal phospholipid:diacylglycerol acyltransferase activity

Genes whose perturbation gives this phenotype (1):
- dga1 (diacylglycerol O-acyltransferase Dga1): dga1delta (deletion, Enzyme assay data) PMID:12963726
